Organism: Homo sapiens
Source: miEAA, miRTarBase mature

microRNAs (18):
hsa-miR-6127, hsa-miR-1304-5p, hsa-miR-320a-3p, hsa-miR-3126-5p, hsa-miR-4719, hsa-miR-513b-5p, hsa-miR-8055, hsa-miR-6129, hsa-miR-6834-5p, hsa-miR-9500, hsa-miR-6130, hsa-miR-6133, hsa-miR-6734-5p, hsa-miR-2052, hsa-miR-4510, hsa-miR-6077, hsa-miR-1226-5p, hsa-miR-6875-5p

microRNA set: MED26
